dosage compensation by inactivation of X chromosome
Mus musculus, Gene Ontology annotations

Compensating for the two-fold variation in X-chromosome:autosome ratios between sexes by heterochromatin formation leading to a global inactivation of all, or most of, the genes on one of the X-chromosomes in the XX sex.

Identifier: GO:0009048
Synonyms: X chromosome inactivation
Parent terms: is a sex-chromosome dosage compensation; is a heterochromatin formation
Child terms with annotated genes: random inactivation of X chromosome (14); inactivation of paternal X chromosome by genomic imprinting (2)
Aspect: biological process
Evidence codes: IDA direct assay; IEA electronic annotation; IMP mutant phenotype; ISO sequence orthology; ISS sequence or structural similarity

Genes annotated directly (8):
- Firre (functional intergenic repeating RNA element): involved in, IMP PMID:33247132
- Hnrnpu (heterogeneous nuclear ribonucleoprotein U): involved in, IMP PMID:20833368
- Kat8 (K(lysine) acetyltransferase 8): involved in, IDA PMID:24842875
- Macroh2a1 (macroH2A.1 histone): acts upstream of or within, ISO PMID:11331621
- Macroh2a2 (macroH2A.2 histone): acts upstream of or within, ISO PMID:11331621
- Mettl3 (methyltransferase 3, N6-adenosine-methyltransferase complex catalytic subunit): involved in, ISS; ISO
- Smchd1 (SMC hinge domain containing 1): involved in, IEA; ISO
- Zfy2 (zinc finger protein 2, Y-linked): acts upstream of or within, IDA PMID:27742779

Genes annotated directly: involved in, ISS; IEA; ISO (4):
Lrif1, Rbm15, Rbm15b, Ythdc1

Further genes annotated to more specific terms (14):
Brca1 Cdyl Ctcf Hdac3 Hnrnpk Jarid2 Lbr Ncor2 Pcgf3 Pcgf5 Prdm14 Rlim Spen Suz12
